GO term: L-histidine catabolic process
Species: Pseudomonas aeruginosa PAO1
Database: Gene Ontology annotations
Description: The chemical reactions and pathways resulting in the breakdown of L-histidine.
Identifier: GO:0006548
Synonyms: histidine breakdown; histidine catabolism; histidine degradation
Parent terms: is a amino acid catabolic process; is a aromatic amino acid catabolic process; is a imidazole-containing compound catabolic process; is a proteinogenic amino acid catabolic process
Aspect: biological process
Evidence codes: IBA biological aspect of ancestor; IDA direct assay; IEA electronic annotation; IMP mutant phenotype

Genes annotated directly (8):
- hutH (histidine ammonia-lyase): involved in, IMP PMID:4290562; IEA; IBA
- PA5106 (N-formimino-L-glutamate deiminase): involved in, IMP PMID:4290562; IBA
- hutU (urocanate hydratase): involved in, IMP PMID:4290562; IBA; IEA
- hutI (imidazolonepropionase): involved in, IMP PMID:4290562; IEA; IBA
- hutG (N-formylglutamate amidohydrolase): involved in, IMP PMID:4290562
- PA3175 (formimidoylglutamase): involved in, IMP PMID:22225844; IEA
- PA5093 (histidine/phenylalanine ammonia-lyase): involved in, IBA
- PA3174 (transcriptional regulator): involved in, IDA PMID:22225844
